Organism: Homo sapiens
Source: miEAA, GO Annotations indirect mature

microRNAs (1002):
hsa-let-7a-3p, hsa-let-7a-5p, hsa-let-7b-3p, hsa-let-7b-5p, hsa-let-7c-5p, hsa-let-7d-5p, hsa-let-7e-5p, hsa-let-7f-1-3p, hsa-let-7f-5p, hsa-let-7g-3p, hsa-let-7g-5p, hsa-let-7i-5p, hsa-miR-1-3p, hsa-miR-100-3p, hsa-miR-100-5p, hsa-miR-101-3p, hsa-miR-103a-2-5p, hsa-miR-103a-3p, hsa-miR-106a-5p, hsa-miR-106b-3p, hsa-miR-106b-5p, hsa-miR-107, hsa-miR-10a-3p, hsa-miR-10a-5p, hsa-miR-10b-3p,
hsa-miR-10b-5p, hsa-miR-1193, hsa-miR-1199-3p, hsa-miR-1200, hsa-miR-1203, hsa-miR-1206, hsa-miR-1207-3p, hsa-miR-1207-5p, hsa-miR-122-3p, hsa-miR-122-5p, hsa-miR-1226-3p, hsa-miR-1227-3p, hsa-miR-1227-5p, hsa-miR-1228-3p, hsa-miR-1231, hsa-miR-1236-5p, hsa-miR-1237-3p, hsa-miR-1238-5p, hsa-miR-124-3p, hsa-miR-1247-3p, hsa-miR-1248, hsa-miR-1249-3p, hsa-miR-1249-5p, hsa-miR-1250-3p, hsa-miR-1252-5p,
hsa-miR-1255a, hsa-miR-1255b-5p, hsa-miR-1257, hsa-miR-125a-3p, hsa-miR-125a-5p, hsa-miR-125b-5p, hsa-miR-1260b, hsa-miR-1268a, hsa-miR-1268b, hsa-miR-127-5p, hsa-miR-1271-5p, hsa-miR-1272, hsa-miR-1273h-3p, hsa-miR-1273h-5p, hsa-miR-1276, hsa-miR-1277-5p, hsa-miR-1279, hsa-miR-128-3p, hsa-miR-1281, hsa-miR-1283, hsa-miR-1284, hsa-miR-1286, hsa-miR-1287-3p, hsa-miR-129-5p, hsa-miR-1292-5p,
hsa-miR-1293, hsa-miR-1294, hsa-miR-1295b-5p, hsa-miR-1297, hsa-miR-1301-3p, hsa-miR-1303, hsa-miR-1305, hsa-miR-1306-5p, hsa-miR-130a-3p, hsa-miR-130b-3p, hsa-miR-130b-5p, hsa-miR-132-3p, hsa-miR-1321, hsa-miR-1324, hsa-miR-133a-3p, hsa-miR-133b, hsa-miR-1343-3p, hsa-miR-1343-5p, hsa-miR-135a-3p, hsa-miR-137-3p, hsa-miR-138-5p, hsa-miR-139-5p, hsa-miR-140-5p, hsa-miR-141-3p, hsa-miR-141-5p,
hsa-miR-142-3p, hsa-miR-143-3p, hsa-miR-144-3p, hsa-miR-145-5p, hsa-miR-1468-3p, hsa-miR-1468-5p, hsa-miR-146a-5p, hsa-miR-147a, hsa-miR-148a-3p, hsa-miR-148b-3p, hsa-miR-149-3p, hsa-miR-149-5p, hsa-miR-150-5p, hsa-miR-152-3p, hsa-miR-152-5p, hsa-miR-153-3p, hsa-miR-153-5p, hsa-miR-155-5p, hsa-miR-1587, hsa-miR-15a-5p, hsa-miR-15b-5p, hsa-miR-16-5p, hsa-miR-17-5p, hsa-miR-181a-5p, hsa-miR-181b-5p,
hsa-miR-181c-3p, hsa-miR-181c-5p, hsa-miR-181d-5p, hsa-miR-182-3p, hsa-miR-182-5p, hsa-miR-1827, hsa-miR-183-5p, hsa-miR-184, hsa-miR-185-5p, hsa-miR-186-3p, hsa-miR-186-5p, hsa-miR-188-5p, hsa-miR-18a-5p, hsa-miR-18b-5p, hsa-miR-1908-3p, hsa-miR-1908-5p, hsa-miR-1909-3p, hsa-miR-190a-3p, hsa-miR-191-5p, hsa-miR-1910-3p, hsa-miR-1911-3p, hsa-miR-1912-3p, hsa-miR-1915-5p, hsa-miR-192-3p, hsa-miR-192-5p,
hsa-miR-193a-5p, hsa-miR-193b-3p, hsa-miR-195-3p, hsa-miR-195-5p, hsa-miR-196a-3p, hsa-miR-196a-5p, hsa-miR-196b-5p, hsa-miR-197-3p, hsa-miR-1972, hsa-miR-1976, hsa-miR-198, hsa-miR-199a-3p, hsa-miR-199b-3p, hsa-miR-19a-3p, hsa-miR-19b-1-5p, hsa-miR-19b-3p, hsa-miR-200a-3p, hsa-miR-202-3p, hsa-miR-203a-3p, hsa-miR-203a-5p, hsa-miR-204-5p, hsa-miR-205-3p, hsa-miR-205-5p, hsa-miR-206, hsa-miR-20a-3p,
hsa-miR-20a-5p, hsa-miR-20b-5p, hsa-miR-21-5p, hsa-miR-210-5p, hsa-miR-211-3p, hsa-miR-2110, hsa-miR-2114-5p, hsa-miR-2115-3p, hsa-miR-2115-5p, hsa-miR-2116-3p, hsa-miR-212-3p, hsa-miR-215-3p, hsa-miR-215-5p, hsa-miR-216a-5p, hsa-miR-216b-5p, hsa-miR-217-5p, hsa-miR-218-5p, hsa-miR-219a-1-3p, hsa-miR-22-3p, hsa-miR-221-3p, hsa-miR-222-3p, hsa-miR-222-5p, hsa-miR-223-3p, hsa-miR-2278, hsa-miR-2355-3p,
hsa-miR-2355-5p, hsa-miR-23a-5p, hsa-miR-23b-3p, hsa-miR-23b-5p, hsa-miR-24-3p, hsa-miR-2467-3p, hsa-miR-25-3p, hsa-miR-25-5p, hsa-miR-26a-5p, hsa-miR-26b-3p, hsa-miR-26b-5p, hsa-miR-27a-3p, hsa-miR-27a-5p, hsa-miR-27b-3p, hsa-miR-27b-5p, hsa-miR-296-3p, hsa-miR-296-5p, hsa-miR-297, hsa-miR-298, hsa-miR-29a-3p, hsa-miR-29a-5p, hsa-miR-29b-1-5p, hsa-miR-29b-3p, hsa-miR-29c-3p, hsa-miR-300,
hsa-miR-301a-3p, hsa-miR-301b-3p, hsa-miR-302a-3p, hsa-miR-302a-5p, hsa-miR-302b-3p, hsa-miR-302b-5p, hsa-miR-302c-3p, hsa-miR-302c-5p, hsa-miR-302d-3p, hsa-miR-302d-5p, hsa-miR-302e, hsa-miR-302f, hsa-miR-3074-5p, hsa-miR-30a-5p, hsa-miR-30b-3p, hsa-miR-30b-5p, hsa-miR-30c-1-3p, hsa-miR-30c-2-3p, hsa-miR-30c-5p, hsa-miR-30d-5p, hsa-miR-30e-5p, hsa-miR-31-3p, hsa-miR-3120-3p, hsa-miR-3121-5p, hsa-miR-3122,
hsa-miR-3124-3p, hsa-miR-3127-3p, hsa-miR-3129-3p, hsa-miR-3129-5p, hsa-miR-3134, hsa-miR-3136-5p, hsa-miR-3140-3p, hsa-miR-3143, hsa-miR-3145-5p, hsa-miR-3148, hsa-miR-3149, hsa-miR-3150a-3p, hsa-miR-3150b-3p, hsa-miR-3151-5p, hsa-miR-3153, hsa-miR-3155a, hsa-miR-3155b, hsa-miR-3156-5p, hsa-miR-3157-5p, hsa-miR-3160-3p, hsa-miR-3161, hsa-miR-3163, hsa-miR-3166, hsa-miR-3170, hsa-miR-3173-3p,
hsa-miR-3175, hsa-miR-3176, hsa-miR-3178, hsa-miR-3180, hsa-miR-3180-3p, hsa-miR-3182, hsa-miR-3184-5p, hsa-miR-3187-3p, hsa-miR-3188, hsa-miR-3190-3p, hsa-miR-3190-5p, hsa-miR-3192-5p, hsa-miR-3194-3p, hsa-miR-3196, hsa-miR-3199, hsa-miR-32-5p, hsa-miR-3200-3p, hsa-miR-3200-5p, hsa-miR-3202, hsa-miR-320a-3p, hsa-miR-323a-3p, hsa-miR-324-5p, hsa-miR-326, hsa-miR-328-3p, hsa-miR-329-3p,
hsa-miR-330-3p, hsa-miR-331-3p, hsa-miR-335-3p, hsa-miR-335-5p, hsa-miR-338-3p, hsa-miR-338-5p, hsa-miR-33a-3p, hsa-miR-33a-5p, hsa-miR-33b-5p, hsa-miR-342-5p, hsa-miR-346, hsa-miR-34a-5p, hsa-miR-3529-3p, hsa-miR-3609, hsa-miR-3612, hsa-miR-3613-3p, hsa-miR-3616-3p, hsa-miR-3616-5p, hsa-miR-362-3p, hsa-miR-362-5p, hsa-miR-3620-3p, hsa-miR-3620-5p, hsa-miR-3622a-5p, hsa-miR-363-3p, hsa-miR-363-5p,
hsa-miR-365a-3p, hsa-miR-365a-5p, hsa-miR-365b-5p, hsa-miR-3662, hsa-miR-3663-3p, hsa-miR-3663-5p, hsa-miR-3665, hsa-miR-3666, hsa-miR-3667-3p, hsa-miR-367-3p, hsa-miR-3671, hsa-miR-3680-3p, hsa-miR-3681-5p, hsa-miR-3686, hsa-miR-3689a-3p, hsa-miR-3689b-3p, hsa-miR-3689c, hsa-miR-3689d, hsa-miR-3691-3p, hsa-miR-371a-5p, hsa-miR-371b-5p, hsa-miR-372-3p, hsa-miR-372-5p, hsa-miR-373-3p, hsa-miR-373-5p,
hsa-miR-374b-3p, hsa-miR-376a-3p, hsa-miR-376b-3p, hsa-miR-377-3p, hsa-miR-377-5p, hsa-miR-378a-5p, hsa-miR-381-3p, hsa-miR-3908, hsa-miR-3909, hsa-miR-3911, hsa-miR-3913-5p, hsa-miR-3918, hsa-miR-3919, hsa-miR-3920, hsa-miR-3922-3p, hsa-miR-3923, hsa-miR-3924, hsa-miR-3927-3p, hsa-miR-3928-5p, hsa-miR-3929, hsa-miR-3934-5p, hsa-miR-3935, hsa-miR-3940-5p, hsa-miR-3941, hsa-miR-3942-3p,
hsa-miR-3942-5p, hsa-miR-3944-5p, hsa-miR-3960, hsa-miR-3977, hsa-miR-411-5p, hsa-miR-423-3p, hsa-miR-423-5p, hsa-miR-424-5p, hsa-miR-4251, hsa-miR-4252, hsa-miR-4253, hsa-miR-4259, hsa-miR-4260, hsa-miR-4263, hsa-miR-4264, hsa-miR-4268, hsa-miR-4269, hsa-miR-4270, hsa-miR-4271, hsa-miR-4274, hsa-miR-4275, hsa-miR-4276, hsa-miR-4279, hsa-miR-4281, hsa-miR-4282,
hsa-miR-4284, hsa-miR-4288, hsa-miR-4289, hsa-miR-429, hsa-miR-4291, hsa-miR-4292, hsa-miR-4295, hsa-miR-4297, hsa-miR-4300, hsa-miR-4302, hsa-miR-4306, hsa-miR-431-5p, hsa-miR-4310, hsa-miR-4311, hsa-miR-4316, hsa-miR-432-3p, hsa-miR-4327, hsa-miR-4329, hsa-miR-433-3p, hsa-miR-4418, hsa-miR-4421, hsa-miR-4433b-3p, hsa-miR-4435, hsa-miR-4437, hsa-miR-4438,
hsa-miR-4439, hsa-miR-4441, hsa-miR-4446-3p, hsa-miR-4446-5p, hsa-miR-4447, hsa-miR-4450, hsa-miR-4451, hsa-miR-4453, hsa-miR-4456, hsa-miR-4458, hsa-miR-4463, hsa-miR-4465, hsa-miR-4467, hsa-miR-4468, hsa-miR-4471, hsa-miR-4472, hsa-miR-4474-3p, hsa-miR-4478, hsa-miR-4480, hsa-miR-4481, hsa-miR-4483, hsa-miR-4487, hsa-miR-4492, hsa-miR-4495, hsa-miR-4498,
hsa-miR-449b-3p, hsa-miR-4500, hsa-miR-4505, hsa-miR-4506, hsa-miR-4507, hsa-miR-450a-1-3p, hsa-miR-450a-2-3p, hsa-miR-450b-5p, hsa-miR-4510, hsa-miR-4511, hsa-miR-4513, hsa-miR-4514, hsa-miR-451b, hsa-miR-4524a-3p, hsa-miR-4524a-5p, hsa-miR-4524b-3p, hsa-miR-4524b-5p, hsa-miR-4528, hsa-miR-4529-5p, hsa-miR-4530, hsa-miR-4533, hsa-miR-4537, hsa-miR-4538, hsa-miR-454-3p, hsa-miR-4540,
hsa-miR-455-3p, hsa-miR-4632-3p, hsa-miR-4633-3p, hsa-miR-4635, hsa-miR-4639-3p, hsa-miR-4640-3p, hsa-miR-4642, hsa-miR-4643, hsa-miR-4644, hsa-miR-4651, hsa-miR-4652-3p, hsa-miR-4656, hsa-miR-4659a-3p, hsa-miR-4659b-3p, hsa-miR-466, hsa-miR-4660, hsa-miR-4662a-5p, hsa-miR-4664-5p, hsa-miR-4666a-3p, hsa-miR-4668-3p, hsa-miR-4668-5p, hsa-miR-4670-3p, hsa-miR-4670-5p, hsa-miR-4674, hsa-miR-4675,
hsa-miR-4676-5p, hsa-miR-4689, hsa-miR-4690-3p, hsa-miR-4691-3p, hsa-miR-4692, hsa-miR-4694-3p, hsa-miR-4694-5p, hsa-miR-4695-5p, hsa-miR-4697-3p, hsa-miR-4698, hsa-miR-4703-5p, hsa-miR-4705, hsa-miR-4711-5p, hsa-miR-4713-5p, hsa-miR-4715-5p, hsa-miR-4716-3p, hsa-miR-4716-5p, hsa-miR-4720-3p, hsa-miR-4721, hsa-miR-4722-3p, hsa-miR-4722-5p, hsa-miR-4725-3p, hsa-miR-4727-5p, hsa-miR-4728-5p, hsa-miR-4729,
hsa-miR-4730, hsa-miR-4731-3p, hsa-miR-4731-5p, hsa-miR-4732-5p, hsa-miR-4735-3p, hsa-miR-4735-5p, hsa-miR-4736, hsa-miR-4739, hsa-miR-4740-3p, hsa-miR-4741, hsa-miR-4743-3p, hsa-miR-4745-5p, hsa-miR-4747-5p, hsa-miR-4749-3p, hsa-miR-4753-3p, hsa-miR-4755-3p, hsa-miR-4755-5p, hsa-miR-4756-5p, hsa-miR-4757-5p, hsa-miR-4758-5p, hsa-miR-4760-5p, hsa-miR-4762-5p, hsa-miR-4763-3p, hsa-miR-4766-3p, hsa-miR-4766-5p,
hsa-miR-4768-5p, hsa-miR-4769-3p, hsa-miR-4771, hsa-miR-4773, hsa-miR-4778-3p, hsa-miR-4779, hsa-miR-4780, hsa-miR-4781-3p, hsa-miR-4783-5p, hsa-miR-4784, hsa-miR-4785, hsa-miR-4786-5p, hsa-miR-4789-3p, hsa-miR-4796-5p, hsa-miR-4797-5p, hsa-miR-4798-5p, hsa-miR-4799-5p, hsa-miR-4801, hsa-miR-4804-3p, hsa-miR-4804-5p, hsa-miR-483-3p, hsa-miR-483-5p, hsa-miR-484, hsa-miR-486-3p, hsa-miR-488-3p,
hsa-miR-489-3p, hsa-miR-491-3p, hsa-miR-491-5p, hsa-miR-493-3p, hsa-miR-495-3p, hsa-miR-495-5p, hsa-miR-497-5p, hsa-miR-498-5p, hsa-miR-499a-3p, hsa-miR-499b-3p, hsa-miR-5001-3p, hsa-miR-5001-5p, hsa-miR-5002-3p, hsa-miR-5002-5p, hsa-miR-5003-3p, hsa-miR-5004-3p, hsa-miR-5006-3p, hsa-miR-5007-3p, hsa-miR-500a-5p, hsa-miR-500b-3p, hsa-miR-500b-5p, hsa-miR-501-5p, hsa-miR-5011-5p, hsa-miR-502-3p, hsa-miR-502-5p,
hsa-miR-503-5p, hsa-miR-5047, hsa-miR-505-3p, hsa-miR-506-5p, hsa-miR-507, hsa-miR-508-5p, hsa-miR-5089-5p, hsa-miR-509-3-5p, hsa-miR-509-5p, hsa-miR-510-3p, hsa-miR-5100, hsa-miR-511-3p, hsa-miR-511-5p, hsa-miR-512-3p, hsa-miR-513a-5p, hsa-miR-513b-3p, hsa-miR-513c-5p, hsa-miR-514a-3p, hsa-miR-514b-3p, hsa-miR-514b-5p, hsa-miR-515-5p, hsa-miR-516a-3p, hsa-miR-516b-3p, hsa-miR-518a-5p, hsa-miR-518b,
hsa-miR-5190, hsa-miR-5192, hsa-miR-5193, hsa-miR-5196-5p, hsa-miR-519a-3p, hsa-miR-519b-3p, hsa-miR-519c-3p, hsa-miR-519d-3p, hsa-miR-519d-5p, hsa-miR-519e-5p, hsa-miR-520a-3p, hsa-miR-520b-3p, hsa-miR-520c-3p, hsa-miR-520d-3p, hsa-miR-520d-5p, hsa-miR-520e-3p, hsa-miR-520f-3p, hsa-miR-520g-3p, hsa-miR-520h, hsa-miR-524-5p, hsa-miR-526b-3p, hsa-miR-526b-5p, hsa-miR-532-3p, hsa-miR-532-5p, hsa-miR-539-5p,
hsa-miR-541-3p, hsa-miR-542-5p, hsa-miR-543, hsa-miR-544a, hsa-miR-545-3p, hsa-miR-548ac, hsa-miR-548ah-5p, hsa-miR-548aj-5p, hsa-miR-548av-3p, hsa-miR-548aw, hsa-miR-548az-5p, hsa-miR-548b-3p, hsa-miR-548bb-3p, hsa-miR-548c-3p, hsa-miR-548d-3p, hsa-miR-548f-5p, hsa-miR-548g-3p, hsa-miR-548g-5p, hsa-miR-548h-3p, hsa-miR-548n, hsa-miR-548p, hsa-miR-548s, hsa-miR-548t-5p, hsa-miR-548x-5p, hsa-miR-548z,
hsa-miR-552-3p, hsa-miR-552-5p, hsa-miR-555, hsa-miR-556-5p, hsa-miR-557, hsa-miR-5572, hsa-miR-558, hsa-miR-5581-3p, hsa-miR-5581-5p, hsa-miR-5583-5p, hsa-miR-5584-5p, hsa-miR-5587-5p, hsa-miR-5589-3p, hsa-miR-5589-5p, hsa-miR-5591-3p, hsa-miR-5591-5p, hsa-miR-561-3p, hsa-miR-562, hsa-miR-564, hsa-miR-5680, hsa-miR-5683, hsa-miR-5685, hsa-miR-5688, hsa-miR-5695, hsa-miR-5697,
hsa-miR-5699-3p, hsa-miR-5701, hsa-miR-571, hsa-miR-573, hsa-miR-5739, hsa-miR-574-5p, hsa-miR-575, hsa-miR-576-5p, hsa-miR-577, hsa-miR-5787, hsa-miR-579-3p, hsa-miR-580-3p, hsa-miR-582-5p, hsa-miR-585-3p, hsa-miR-586, hsa-miR-589-3p, hsa-miR-595, hsa-miR-597-3p, hsa-miR-599, hsa-miR-600, hsa-miR-603, hsa-miR-6069, hsa-miR-607, hsa-miR-6072, hsa-miR-6074,
hsa-miR-6077, hsa-miR-6079, hsa-miR-608, hsa-miR-6086, hsa-miR-6089, hsa-miR-6090, hsa-miR-610, hsa-miR-6127, hsa-miR-6129, hsa-miR-613, hsa-miR-6130, hsa-miR-6131, hsa-miR-6132, hsa-miR-6133, hsa-miR-6134, hsa-miR-615-3p, hsa-miR-615-5p, hsa-miR-616-5p, hsa-miR-617, hsa-miR-619-5p, hsa-miR-622, hsa-miR-623, hsa-miR-624-5p, hsa-miR-627-3p, hsa-miR-627-5p,
hsa-miR-629-3p, hsa-miR-632, hsa-miR-636, hsa-miR-642a-3p, hsa-miR-642b-3p, hsa-miR-644a, hsa-miR-646, hsa-miR-648, hsa-miR-649, hsa-miR-6499-3p, hsa-miR-6499-5p, hsa-miR-650, hsa-miR-6500-5p, hsa-miR-6501-3p, hsa-miR-6504-3p, hsa-miR-6505-3p, hsa-miR-6506-5p, hsa-miR-6507-3p, hsa-miR-651-3p, hsa-miR-6510-5p, hsa-miR-6511a-5p, hsa-miR-6511b-5p, hsa-miR-6512-5p, hsa-miR-6513-3p, hsa-miR-6513-5p,
hsa-miR-6516-3p, hsa-miR-6516-5p, hsa-miR-653-5p, hsa-miR-654-5p, hsa-miR-656-3p, hsa-miR-657, hsa-miR-658, hsa-miR-660-3p, hsa-miR-661, hsa-miR-663a, hsa-miR-664b-3p, hsa-miR-665, hsa-miR-670-5p, hsa-miR-671-5p, hsa-miR-6715b-3p, hsa-miR-6715b-5p, hsa-miR-6716-5p, hsa-miR-6721-5p, hsa-miR-6722-3p, hsa-miR-6726-5p, hsa-miR-6727-3p, hsa-miR-6728-3p, hsa-miR-6731-5p, hsa-miR-6732-5p, hsa-miR-6733-3p,
hsa-miR-6733-5p, hsa-miR-6737-5p, hsa-miR-6739-5p, hsa-miR-6740-5p, hsa-miR-6742-3p, hsa-miR-6742-5p, hsa-miR-6744-3p, hsa-miR-6744-5p, hsa-miR-6745, hsa-miR-6747-3p, hsa-miR-6747-5p, hsa-miR-6748-3p, hsa-miR-6749-3p, hsa-miR-6749-5p, hsa-miR-675-3p, hsa-miR-6750-5p, hsa-miR-6754-5p, hsa-miR-6756-3p, hsa-miR-6756-5p, hsa-miR-6758-3p, hsa-miR-6758-5p, hsa-miR-676-3p, hsa-miR-676-5p, hsa-miR-6760-5p, hsa-miR-6761-5p,
hsa-miR-6763-5p, hsa-miR-6766-5p, hsa-miR-6769a-5p, hsa-miR-6769b-5p, hsa-miR-6770-3p, hsa-miR-6773-3p, hsa-miR-6778-3p, hsa-miR-6779-5p, hsa-miR-6780a-5p, hsa-miR-6780b-3p, hsa-miR-6780b-5p, hsa-miR-6781-5p, hsa-miR-6783-3p, hsa-miR-6783-5p, hsa-miR-6785-5p, hsa-miR-6786-5p, hsa-miR-6787-3p, hsa-miR-6787-5p, hsa-miR-6788-5p, hsa-miR-6791-3p, hsa-miR-6791-5p, hsa-miR-6793-5p, hsa-miR-6794-3p, hsa-miR-6794-5p, hsa-miR-6795-3p,
hsa-miR-6796-3p, hsa-miR-6796-5p, hsa-miR-6797-5p, hsa-miR-6798-5p, hsa-miR-6799-5p, hsa-miR-6801-5p, hsa-miR-6802-5p, hsa-miR-6806-3p, hsa-miR-6807-3p, hsa-miR-6807-5p, hsa-miR-6808-5p, hsa-miR-6809-3p, hsa-miR-6810-5p, hsa-miR-6811-5p, hsa-miR-6812-5p, hsa-miR-6815-3p, hsa-miR-6815-5p, hsa-miR-6816-5p, hsa-miR-6817-3p, hsa-miR-6817-5p, hsa-miR-6818-5p, hsa-miR-6819-3p, hsa-miR-6819-5p, hsa-miR-6822-5p, hsa-miR-6825-5p,
hsa-miR-6826-3p, hsa-miR-6826-5p, hsa-miR-6827-5p, hsa-miR-6828-5p, hsa-miR-6829-3p, hsa-miR-6829-5p, hsa-miR-6830-3p, hsa-miR-6831-5p, hsa-miR-6833-3p, hsa-miR-6834-3p, hsa-miR-6835-3p, hsa-miR-6835-5p, hsa-miR-6836-3p, hsa-miR-6836-5p, hsa-miR-6838-3p, hsa-miR-6838-5p, hsa-miR-6840-3p, hsa-miR-6841-3p, hsa-miR-6843-3p, hsa-miR-6844, hsa-miR-6845-3p, hsa-miR-6848-3p, hsa-miR-6849-5p, hsa-miR-6851-5p, hsa-miR-6852-3p,
hsa-miR-6852-5p, hsa-miR-6853-3p, hsa-miR-6855-3p, hsa-miR-6855-5p, hsa-miR-6856-3p, hsa-miR-6856-5p, hsa-miR-6857-3p, hsa-miR-6857-5p, hsa-miR-6858-5p, hsa-miR-6862-5p, hsa-miR-6865-5p, hsa-miR-6867-3p, hsa-miR-6867-5p, hsa-miR-6868-3p, hsa-miR-6870-3p, hsa-miR-6873-3p, hsa-miR-6873-5p, hsa-miR-6875-3p, hsa-miR-6877-3p, hsa-miR-6878-3p, hsa-miR-6878-5p, hsa-miR-6881-3p, hsa-miR-6882-3p, hsa-miR-6882-5p, hsa-miR-6883-5p,
hsa-miR-6885-3p, hsa-miR-6887-3p, hsa-miR-6891-3p, hsa-miR-6891-5p, hsa-miR-6893-5p, hsa-miR-6895-3p, hsa-miR-6895-5p, hsa-miR-7-1-3p, hsa-miR-7-2-3p, hsa-miR-7-5p, hsa-miR-708-3p, hsa-miR-7106-5p, hsa-miR-7109-3p, hsa-miR-7110-3p, hsa-miR-7150, hsa-miR-7151-3p, hsa-miR-7151-5p, hsa-miR-7152-5p, hsa-miR-7153-3p, hsa-miR-7155-5p, hsa-miR-7156-3p, hsa-miR-7157-5p, hsa-miR-7160-5p, hsa-miR-7162-5p, hsa-miR-744-5p,
hsa-miR-759, hsa-miR-760, hsa-miR-762, hsa-miR-765, hsa-miR-767-5p, hsa-miR-769-5p, hsa-miR-7704, hsa-miR-7705, hsa-miR-7843-3p, hsa-miR-7844-5p, hsa-miR-7845-5p, hsa-miR-7847-3p, hsa-miR-7854-3p, hsa-miR-8052, hsa-miR-8059, hsa-miR-8061, hsa-miR-8062, hsa-miR-8063, hsa-miR-8065, hsa-miR-8070, hsa-miR-8072, hsa-miR-8081, hsa-miR-8084, hsa-miR-8085, hsa-miR-8485,
hsa-miR-873-5p, hsa-miR-876-3p, hsa-miR-877-3p, hsa-miR-887-5p, hsa-miR-891b, hsa-miR-892c-5p, hsa-miR-9-3p, hsa-miR-9-5p, hsa-miR-920, hsa-miR-922, hsa-miR-92a-2-5p, hsa-miR-92a-3p, hsa-miR-92b-3p, hsa-miR-93-5p, hsa-miR-933, hsa-miR-936, hsa-miR-937-5p, hsa-miR-939-3p, hsa-miR-939-5p, hsa-miR-940, hsa-miR-942-5p, hsa-miR-943, hsa-miR-9500, hsa-miR-96-5p, hsa-miR-98-3p,
hsa-miR-98-5p, hsa-miR-99b-3p

microRNA set: animal organ morphogenesis (GO:0009887)
